Organism: Homo sapiens
Source: Human Phenotype Ontology gene annotations

Genes with this phenotype in their diseases (40):
- ABCC6 (ATP binding cassette subfamily C member 6): Pseudoxanthoma elasticum (ORPHA:758, frequent)
- AIP (AHR interacting HSP90 co-chaperone): ACTH-secreting pituitary adenoma (OMIM:219090)
- ARMC5 (armadillo repeat containing 5): Cushing syndrome due to bilateral macronodular adrenocortical disease (ORPHA:189427, frequent)
- ATRX (ATRX chromatin remodeler): Cushing disease (ORPHA:96253, frequent)
- BGN (biglycan): Meester-Loeys syndrome (OMIM:300989, 4/9)
- BRAF (B-Raf proto-oncogene, serine/threonine kinase): Cushing disease (ORPHA:96253, frequent)
- CDH23 (cadherin related 23): Cushing disease (ORPHA:96253, frequent)
- CDKN2A (cyclin dependent kinase inhibitor 2A): Adrenocortical carcinoma (ORPHA:1501, frequent)
- CHD8 (chromodomain helicase DNA binding protein 8): intellectual developmental disorder with autism and macrocephaly (OMIM:615032, 1/10)
- COL1A1 (collagen type I alpha 1 chain): Classical Ehlers-Danlos syndrome (ORPHA:287, very frequent)
- COL5A1 (collagen type V alpha 1 chain): Classical Ehlers-Danlos syndrome (ORPHA:287, very frequent); Multifocal Fibromuscular Dysplasia (OMIM:619329, 1/6)
- COL5A2 (collagen type V alpha 2 chain): Classical Ehlers-Danlos syndrome (ORPHA:287, very frequent)
- COPB1 (coat protein complex I subunit beta 1): Baralle-Macken syndrome (OMIM:619255, 2/6)
- CTNNB1 (catenin beta 1): Adrenocortical carcinoma (ORPHA:1501, frequent)
- CUL4B (cullin 4B): intellectual developmental disorder, X-linked, syndromic, Cabezas type (OMIM:300354)
- DLG4 (discs large MAGUK scaffold protein 4): intellectual developmental disorder 62 (OMIM:618793, 1/3)
- ENPP1 (ectonucleotide pyrophosphatase/phosphodiesterase 1): Pseudoxanthoma elasticum (ORPHA:758, frequent)
- FBN1 (fibrillin 1): Marfan syndrome (OMIM:154700, 11/53); ectopia lentis 1, isolated, autosomal dominant (OMIM:129600, 6/29); Weill-Marchesani syndrome 2, dominant (OMIM:608328, 1/1); 1 more
- FBXO11 (F-box protein 11): intellectual developmental disorder with dysmorphic facies and behavioral abnormalities (OMIM:618089, 1/20)
- GNAS (GNAS complex locus): ACTH-independent macronodular adrenal hyperplasia 1 (OMIM:219080); Cushing syndrome due to bilateral macronodular adrenocortical disease (ORPHA:189427, frequent)
- IPO8 (importin 8): Loeys-Dietz syndrome (ORPHA:60030, frequent)
- KDM1A (lysine demethylase 1A): Cushing syndrome due to bilateral macronodular adrenocortical disease (ORPHA:189427, frequent)
- LOX (lysyl oxidase): aortic aneurysm, familial thoracic 10 (OMIM:617168, 1/10)
- NR3C1 (nuclear receptor subfamily 3 group C member 1): Cushing disease (ORPHA:96253, frequent)
- PDE11A (phosphodiesterase 11A): pigmented nodular adrenocortical disease, primary, 2 (OMIM:610475); Carney complex (ORPHA:1359, occasional)
- PRKAR1A (protein kinase cAMP-dependent type I regulatory subunit alpha): Carney complex, type 1 (OMIM:160980, 2/2); pigmented nodular adrenocortical disease, primary, 1 (OMIM:610489); Adrenocortical carcinoma (ORPHA:1501, frequent); 1 more
- PSMD12 (proteasome 26S subunit, non-ATPase 12): Stankiewicz-Isidor syndrome (OMIM:617516, 1/1)
- SMAD2 (SMAD family member 2): Loeys-Dietz syndrome 6 (OMIM:619656, 3/9); Loeys-Dietz syndrome (ORPHA:60030, frequent)
- SMAD3 (SMAD family member 3): Aneurysm-osteoarthritis syndrome (ORPHA:284984, frequent); aneurysm-osteoarthritis syndrome (OMIM:613795, 48/135); Loeys-Dietz syndrome (ORPHA:60030, frequent)
- SPEN (spen family transcriptional repressor): Radio-Tartaglia syndrome (OMIM:619312, 2/32)
- TERT (telomerase reverse transcriptase): Adrenocortical carcinoma (ORPHA:1501, frequent)
- TGFB2 (transforming growth factor beta 2): Loeys-Dietz syndrome (ORPHA:60030, frequent); Loeys-Dietz syndrome 4 (OMIM:614816, 24/70)
- TGFB3 (transforming growth factor beta 3): Loeys-Dietz syndrome (ORPHA:60030, frequent)
- TGFBR1 (transforming growth factor beta receptor 1): Loeys-Dietz syndrome (ORPHA:60030, frequent); Loeys-Dietz syndrome 1 (OMIM:609192, 1/1)
- TGFBR2 (transforming growth factor beta receptor 2): Loeys-Dietz syndrome 2 (OMIM:610168); Loeys-Dietz syndrome (ORPHA:60030, frequent)
- TNXB (tenascin XB): Ehlers-Danlos syndrome due to tenascin-X deficiency (OMIM:606408, 1/8)
- TP53 (tumor protein p53): Cushing disease (ORPHA:96253, frequent); Adrenocortical carcinoma (ORPHA:1501, frequent)
- USP48 (ubiquitin specific peptidase 48): Cushing disease (ORPHA:96253, frequent)
- USP8 (ubiquitin specific peptidase 8): Cushing disease (ORPHA:96253, frequent); ACTH-secreting pituitary adenoma (OMIM:219090)
- ZNRF3 (zinc and ring finger 3): Adrenocortical carcinoma (ORPHA:1501, frequent)

Phenotype: Striae distensae
Thinned, erythematous, depressed bands of atrophic skin. Initially, striae appear as flattened and thinned, pinkish linear regions of the skin. Striae tend to enlarge in length and become reddish or purplish. Later, striae tend to appear as white, depressed bands that are parallel to the lines of skin tension. Striae distensae occur most often in areas that have been subject to distension such as the lower back, buttocks, thighs, breast, abdomen, and shoulders.
Identifier: HP:0001065
Synonyms: Purplish striae; Stretch marks; Striae; Striae atrophicae; Striae cutis distensae
Parent terms: is a Dermal atrophy; is a Lack of skin elasticity
